Organism: Homo sapiens
Source: miEAA, miRTarBase mature

microRNAs (19):
hsa-miR-193b-5p, hsa-miR-19a-5p, hsa-miR-19b-1-5p, hsa-miR-19b-2-5p, hsa-miR-3064-3p, hsa-miR-3123, hsa-miR-3149, hsa-miR-3154, hsa-miR-3179, hsa-miR-3925-5p, hsa-miR-3936, hsa-miR-411-5p, hsa-miR-4715-3p, hsa-miR-4735-5p, hsa-miR-4775, hsa-miR-4776-3p, hsa-miR-590-3p, hsa-miR-6770-5p, hsa-miR-6832-5p

microRNA set: ZNF366
